Organism: Homo sapiens
Source: Harmonizome dataset GeneSigDB Published Gene Signatures
Set type: PubMedID
Association: gene-PubMedID associations by PubMedID of publication reporting gene signature
Measurement: association by data aggregation

Genes (51):
APEX1, API5, ATP5F1C, C4B, CCT3, CREB3L1, DNAJB6, EMP3, FAM220A, FASTK, FCHO1, G3BP2, GLRX3, H2AC4, HDAC6, HLA-A, HNRNPUL2, HS1BP3, IFT25, INCENP, JUNB, KLHL27, KRT4, LEF1, LYPLA2,
MGAT2, MIF4GD, MST1, MTDH, NELFE, NPM1, NUBP1, NUCLEOLIN, PSMA2, PTMA, PTP4A1, RB1, RBBP7, RIC8A, RTCB, SLC50A1, STRN, SYNCRIP, TCEA1, TINF2, TNFRSF18, TOMM34, TOP2A, UBE2E1, UBXN11,
YPEL3

Set: 15120960-Table5
Study: PMID:15120960
Link: http://genesigdb.org/genesigdb/signaturedetail.jsp?signatureId=15120960-Table5
